Organism: Rattus norvegicus
Source: miEAA, GO Annotations indirect mature

microRNAs (1):
rno-miR-1-3p

microRNA set: gap junction hemi-channel activity (GO:0055077)
